Organism: Drosophila melanogaster
Source: FlyEnrichr library GO Biological Process GeneRIF
Set type: genes linked to the term through PubMed papers that mention both

Genes (17):
5740245, crb, Culd, Delta, et, Gos28, lqf, mah, N, ninaE, PAPLA1, por, sdt, Ser, SerT, trpl, wls

Gene list: amino acid transmembrane transport (GO:0003333)
